# NEMONAPRIDE

Organism: Homo sapiens
Source: DGIdb

Targets (4):
- ANKK1 (ankyrin repeat and kinase domain containing 1): PharmGKB
- DRD2 (dopamine receptor D2): PharmGKB, TTD
- DRD3 (dopamine receptor D3): inhibitor; GuideToPharmacology
- DRD4 (dopamine receptor D4): inhibitor; GuideToPharmacology
